Organism: Homo sapiens
Source: Harmonizome dataset HMDB Metabolites of Enzymes
Set type: metabolite
Association: protein-metabolite associations by manual literature curation
Measurement: association by literature curation

Genes (34):
CETP DGAT2 CPT1B MOGAT1 MGLL PLB1 LPL PNLIPRP2 APOB LIPG CEL PNLIP MTTP APOC3 SLC27A1 LIPF APOA4 APOA1 CPT1A MOGAT3 PNLIPRP1 LIPE PNPLA3 LIPA MOGAT2
LIPC PNPLA4 APOE CD36 P4HB APOA5 DGAT1 CES1 CPT2

Set: TG(20:3n6/14:0/o-18:0)
Link: http://www.hmdb.ca/metabolites/HMDB53664
